Organism: Homo sapiens
Source: GeneSigDB
Tissue: Lung
Study organism: Human
Platform: affy_U133Plus2
Source paper: PMID 18270326, Table11

Genes (29):
ACOD1, AHRR, APOBEC3A, ATP1B2, CD38, COL1A1, CTSC, CXCL10, CYP1B1, FCAR, FRY, IFI44L, IL19, IL24, IL6, LRG1, MYC, PLAT, PLPP3, PTGES, RASAL1, SEMA6B, SOX4, SYT17, THBS1,
TIPARP, TMEM45B, TMEM97, TRGC2

Signature: Lung_Lawrence08_30genes
Table 1. VAF347-induced gene expression changes in maturing DCs Monocyte-derived DCs were matured with anti-CD40 mAb in the absence or presence of 50 nM VAF347 for 8 hours. The geometric mean is shown representing the mean ratio of expression levels in VAF347 treated versus untreated samples using two different donors. The top 15 genes are shown.
